Organism: Rattus norvegicus
Source: miEAA, miRWalk GO mature

microRNAs (1):
- rno-miR-34a-5p

microRNA set: GO0061314 notch signaling involved in heart development
